Organism: Homo sapiens
Source: Enrichr library Rummagene signatures
Set type: gene sets mined from supplementary tables of open-access papers
Resource: https://rummagene.com/

Labelled down (226):
HAS3 CYB5R2 GMNN RPL13 SLC25A39 ALDOB PDE7A FIGN CASTOR3P RPLP2 HECA GATA3 C1QB BROX TPST2 THY1 RPS29 ABHD3 RPL39 GLRX PARVB RAD51AP1 GM2A SLC25A48 MXD3
TMEM256 ID1 BLOC1S6 CERK HEBP2 MST1 SOX12 FBXL3 CASTOR2 MST1L P2RY10 PPP3CB NR4A1 FIS1 GMDS ADA IRF2 CD83 NCF1C ALAS2 NT5DC2 DCP2 SIK1 RPL10A WDR45
RAB40AL TNFSF10 IGF2R TPRA1 DPF3 LENG8 NUPR1 MAF1 HES6 DRAM1 MYB HBZ PSME2 APLN RAB40B SERPINF1 TP53INP2 APAF1 GNG2 ATOSA DIO1 HBP1 IL10RB WSB2 PPOX
PDIA2 ADRA2A KATNBL1 OSER1 DHX58 RASGRP3 RNF103 NUDT17 NANOG CASP9 C1QTNF12 RPL29 YPEL5 CST3 MAP1LC3B2 CHMP2A PANK2 MAP1LC3B UCP2 MKNK1 NRROS PSME1 NANOGP8 SLC38A2 NCF1
CDKN3 SLC25A43 SLC10A4 ARRDC2 VPS37B EPOR SEC61B VHL KCNK6 NDRG2 PLEKHB2 APELA EIF4EBP3 PNPLA3 NT5DC1 RPL34 STK35 CDADC1 NCF4 OPHN1 PON2 RNF146 SLBP OLFML2A MYDGF
YPEL3 ID3 SDF2L1 NCF1B B3GNT3 ANKRD29 PPP2R3C NANOGP1 CHAC1 FBXO7 NPC2 SC5D AK4 SLC40A1 TEX36 BLVRB E2F8 PCMTD1 RGS4 NSRP1 COX6B1 PRDX2 RAB40A IMMP2L INSIG1
PHOSPHO2 TAF1B ANKRD37 RGS13 H1-10 G3BP2 TESK2 ANO1 DPT CAV2 ENPP5 TCN2 DNPH1 MXI1 HSPB1 COX6A2 ZUP1 TMEM35A TCP11L2 RPS9 GLYCTK NXNL2 IFI30 HMGN3 CENPW
HHAT ZFAND6 P2RX7 PIK3IP1 KLF17 RBM38 TP53INP1 DEDD PI4K2A AK4P3 SCUBE1 TOX2 ERO1B SLC2A12 MOSPD1 TOMT ABCA5 HMGN2 C1QTNF1 LMO2 ANKRD12 ANKRD16 SCX CD59 CCNG2
GPR157 ATF7IP CD40 TMOD4 SLC29A2 RNF10 NMRK2 REL RFESD CCNI CKB PTGIS LYN ISCA2 MDM4 LAMTOR1 KCTD13 SEMA3D COPZ2 OIP5 TMEM86A ZBTB20 LRTOMT FAXDC2 ROGDI
ZAR1

Set: PMC6078963-41467 2018 5311 MOESM5 ESM.xlsx-48hKD DOWN Vs ATAC-Genes
Study: PMC6078963
